microRNA set: copper ion binding
Species: Mus musculus
Database: miEAA, miRPathDB GO Molecular function mature

microRNAs (1):
- mmu-miR-501-5p
